RASA3
Homo sapiens, Harmonizome dataset Pathway Commons Protein-Protein Interactions

RAS p21 protein activator 3. The protein encoded by this gene is member of the GAP1 family of GTPase-activating proteins. The gene product stimulates the GTPase activity of normal RAS p21 but not its oncogenic counterpart. Acting as a suppressor of RAS function, the protein enhances the weak intrinsic GTPase activity of RAS proteins resulting in the inactive GDP-bound form of RAS, thereby allowing control of cellular proliferation and differentiation. This family member is an inositol 1,3,4,5-tetrakisphosphate-binding protein, like the closely related RAS p21 protein activator 2. The two family members have distinct pleckstrin-homology domains, with this particular member having a domain consistent with its localization to the plasma membrane. [provided by RefSeq, Jul 2008] (NCBI Entrez Gene Database, 22821)

Link: http://www.ncbi.nlm.nih.gov/gene/22821
Set type: interacting protein
Association: protein-protein associations from low-throughput or high-throughput protein-protein interaction data
Measurement: association by data aggregation

Genes (8):
APP, ARHGAP19, FES, HCK, RACK1, RAP1A, SPTB, UBC
